Organism: Homo sapiens
Source: MSigDB 2026.2.Hs, GO molecular function

Members (11):
- AGPAT5 (1-acylglycerol-3-phosphate O-acyltransferase 5)
- PRDX6 (peroxiredoxin 6)
- TAFAZZIN (tafazzin, phospholipid-lysophospholipid transacylase)
- MBOAT7 (membrane bound acylglycerophosphatidylinositol O-acyltransferase MBOAT7)
- AGPAT3 (1-acylglycerol-3-phosphate O-acyltransferase 3)
- LPCAT2 (lysophosphatidylcholine acyltransferase 2)
- MBOAT1 (membrane bound glycerophospholipid O-acyltransferase 1)
- LPCAT1 (lysophosphatidylcholine acyltransferase 1)
- LPCAT3 (lysophosphatidylcholine acyltransferase 3)
- MBOAT2 (membrane bound glycerophospholipid O-acyltransferase 2)
- LPCAT4 (lysophosphatidylcholine acyltransferase 4)

Gene set: GOMF_1_ACYLGLYCEROPHOSPHOCHOLINE_O_ACYLTRANSFERASE_ACTIVITY
1-acylglycerophosphocholine O-acyltransferase activity
Exact source: GO:0047184
